GO term: extrinsic component of omegasome membrane
Species: Rattus norvegicus
Database: Gene Ontology annotations
Description: The component of the omegasome membrane consisting of gene products and protein complexes that are loosely bound to one of its surfaces, but not integrated into the hydrophobic region.
Identifier: GO:0097629
Synonyms: extrinsic to omegasome membrane
Parent terms: is a extrinsic component of organelle membrane; part of omegasome membrane
Aspect: cellular component
Evidence codes: IBA biological aspect of ancestor; IEA electronic annotation; ISO sequence orthology

Genes annotated directly (2):
- Zfyve1 (zinc finger FYVE-type containing 1): located in, IEA; ISO
- Atg14 (autophagy related 14): is active in, IBA | located in, IEA; ISO
